selenocystathionine gamma-lyase activity
Gallus gallus, Gene Ontology annotations

Catalysis of the reaction:L-selenocystathionine + H2O = L-selenocysteine + 2-oxobutanoate + NH4+.

Identifier: GO:0098606
Parent terms: is a carbon-sulfur lyase activity
Aspect: molecular function
Evidence codes: IEA electronic annotation

Genes annotated directly (1):
- CTH (cystathionine gamma-lyase): enables, IEA
